spermatogenesis (GO:0007283)
Mus musculus, miEAA, GO Annotations indirect mature

microRNAs (252):
mmu-miR-27a-3p, mmu-miR-148b-3p, mmu-miR-34a-5p, mmu-miR-124-5p, mmu-miR-501-5p, mmu-miR-375-3p, mmu-miR-344-3p, mmu-miR-203-3p, mmu-miR-324-3p, mmu-miR-484, mmu-miR-384-3p, mmu-miR-17-5p, mmu-miR-1936, mmu-miR-3552, mmu-miR-122-5p, mmu-miR-377-3p, mmu-miR-202-3p, mmu-miR-5135, mmu-miR-466f-3p, mmu-miR-1953, mmu-miR-712-5p, mmu-miR-3091-3p, mmu-miR-664-3p, mmu-miR-3090-3p, mmu-miR-297b-3p,
mmu-miR-195a-5p, mmu-miR-466a-3p, mmu-miR-466l-5p, mmu-miR-222-3p, mmu-miR-1981-5p, mmu-miR-3089-5p, mmu-miR-3082-5p, mmu-miR-5123, mmu-miR-1193-3p, mmu-let-7b-5p, mmu-miR-5113, mmu-miR-703, mmu-miR-19b-3p, mmu-miR-802-5p, mmu-miR-466d-5p, mmu-miR-434-3p, mmu-miR-3084-3p, mmu-miR-27b-3p, mmu-miR-127-3p, mmu-miR-204-5p, mmu-miR-126a-3p, mmu-miR-654-5p, mmu-miR-3470b, mmu-miR-146a-3p, mmu-miR-219a-5p,
mmu-miR-466k, mmu-miR-18a-5p, mmu-miR-2861, mmu-miR-467a-5p, mmu-miR-129-5p, mmu-miR-323-3p, mmu-miR-467f, mmu-miR-193b-3p, mmu-miR-369-3p, mmu-miR-5133, mmu-miR-871-5p, mmu-miR-34b-5p, mmu-miR-466e-5p, mmu-miR-503-5p, mmu-miR-21a-5p, mmu-miR-106b-5p, mmu-miR-1198-5p, mmu-miR-361-5p, mmu-miR-466q, mmu-miR-669b-5p, mmu-miR-1942, mmu-miR-466n-5p, mmu-miR-1896, mmu-miR-3572-3p, mmu-miR-29b-3p,
mmu-miR-1960, mmu-miR-23a-3p, mmu-miR-1943-5p, mmu-miR-181a-5p, mmu-miR-206-3p, mmu-miR-296-3p, mmu-miR-694, mmu-miR-290a-3p, mmu-miR-143-3p, mmu-miR-155-5p, mmu-miR-344e-3p, mmu-miR-466e-3p, mmu-miR-3618-3p, mmu-miR-124-3p, mmu-miR-10b-5p, mmu-miR-196a-5p, mmu-miR-3097-3p, mmu-miR-494-3p, mmu-miR-702-3p, mmu-miR-338-5p, mmu-miR-5098, mmu-miR-3113-5p, mmu-miR-337-3p, mmu-miR-200a-3p, mmu-miR-1929-5p,
mmu-miR-3112-5p, mmu-miR-146b-5p, mmu-miR-374b-5p, mmu-miR-24-3p, mmu-miR-28c, mmu-miR-654-3p, mmu-miR-466d-3p, mmu-miR-1894-5p, mmu-miR-3087-3p, mmu-miR-466a-5p, mmu-miR-30e-5p, mmu-miR-466b-3p, mmu-miR-223-3p, mmu-miR-511-5p, mmu-miR-692, mmu-miR-1192, mmu-miR-362-5p, mmu-miR-3069-3p, mmu-miR-3064-5p, mmu-miR-3102-3p, mmu-miR-466p-5p, mmu-miR-3110-5p, mmu-miR-3074-1-3p, mmu-miR-1933-3p, mmu-miR-7a-5p,
mmu-miR-9-5p, mmu-miR-466p-3p, mmu-miR-759, mmu-miR-33-5p, mmu-let-7a-5p, mmu-miR-466m-3p, mmu-miR-1251-5p, mmu-miR-1a-3p, mmu-miR-208a-5p, mmu-miR-5101, mmu-miR-3071-5p, mmu-miR-29b-1-5p, mmu-miR-29a-3p, mmu-miR-194-5p, mmu-miR-34c-5p, mmu-miR-431-5p, mmu-miR-1941-5p, mmu-miR-138-5p, mmu-miR-883a-5p, mmu-miR-760-5p, mmu-miR-3964, mmu-miR-717, mmu-miR-509-5p, mmu-miR-34a-3p, mmu-miR-22-3p,
mmu-miR-532-5p, mmu-miR-466i-5p, mmu-miR-205-5p, mmu-miR-376c-3p, mmu-miR-669c-3p, mmu-miR-1971, mmu-miR-20b-5p, mmu-miR-139-5p, mmu-miR-149-5p, mmu-miR-432, mmu-miR-129-1-3p, mmu-miR-467g, mmu-miR-221-3p, mmu-miR-202-5p, mmu-miR-106a-5p, mmu-miR-1930-5p, mmu-miR-146a-5p, mmu-miR-28b, mmu-miR-342-5p, mmu-miR-763, mmu-miR-1195, mmu-miR-136-5p, mmu-miR-3108-5p, mmu-miR-298-5p, mmu-miR-5108,
mmu-miR-142a-3p, mmu-miR-128-3p, mmu-miR-544-5p, mmu-miR-1197-3p, mmu-miR-362-3p, mmu-miR-15a-5p, mmu-miR-1b-5p, mmu-miR-466o-3p, mmu-miR-26a-5p, mmu-miR-3966, mmu-miR-132-3p, mmu-miR-184-3p, mmu-miR-217-5p, mmu-miR-301b-3p, mmu-miR-541-5p, mmu-miR-1843b-5p, mmu-miR-5125, mmu-miR-466c-3p, mmu-miR-380-3p, mmu-miR-3470a, mmu-miR-1968-5p, mmu-miR-495-3p, mmu-miR-511-3p, mmu-miR-3095-3p, mmu-miR-466i-3p,
mmu-miR-758-3p, mmu-miR-3473d, mmu-miR-15b-5p, mmu-miR-450b-3p, mmu-miR-192-5p, mmu-miR-6715-3p, mmu-miR-669e-5p, mmu-miR-329-3p, mmu-miR-674-5p, mmu-miR-705, mmu-miR-29c-3p, mmu-miR-3961, mmu-miR-344d-3p, mmu-miR-344c-3p, mmu-miR-370-3p, mmu-miR-410-3p, mmu-miR-212-5p, mmu-miR-713, mmu-miR-343, mmu-miR-693-3p, mmu-miR-3059-5p, mmu-miR-590-3p, mmu-miR-500-3p, mmu-miR-7013-3p, mmu-miR-148a-3p,
mmu-miR-7b-5p, mmu-miR-297a-5p, mmu-miR-3085-3p, mmu-miR-466l-3p, mmu-miR-6997-3p, mmu-miR-1188-5p, mmu-miR-340-5p, mmu-miR-10a-5p, mmu-miR-339-5p, mmu-miR-706, mmu-miR-878-5p, mmu-miR-129-2-3p, mmu-miR-709, mmu-miR-7078-3p, mmu-miR-501-3p, mmu-miR-3473c, mmu-miR-3100-5p, mmu-miR-23b-3p, mmu-miR-1187, mmu-miR-425-5p, mmu-miR-3057-3p, mmu-miR-152-3p, mmu-miR-669f-3p, mmu-miR-145a-5p, mmu-miR-760-3p,
mmu-miR-1b-3p, mmu-miR-199a-5p
